Organism: Homo sapiens
Source: Enrichr library TISSUES Curated 2025
Set type: genes or proteins expressed in a tissue or cell type
Resource: https://tissues.jensenlab.org/Search

Genes (414):
A1BG, AACS, ABCC11, ACACA, ACADSB, ACTG2, ACTR6, ACVR2A, ACYP1, ADAM11, AFG2B, AGR2, AHSG, AK1, AKR1D1, AMPH, ANKFY1, ANKRD17, APCDD1L, AQR, ARHGAP8, ARL2BP, ARL8A, ARMC10, ATG16L1,
ATP11B, ATP2C1, ATP6V1H, ATP8B2, ATXN3, AURKA, AZGP1, B3GALNT2, BAG1, BECN1, BFSP1, BICDL1, BIN2, BIRC5, BRCA1, BTC, BTN1A1, BTN3A3, CALCOCO2, CALML4, CANT1, CARS2, CBR1, CCDC107, CCNG1,
CCNI2, CCPG1, CD320, CDC42EP1, CDK5R1, CDK7, CDKN2C, CEL, CEP57, CHAD, CHEK2, CIP2A, CLCN7, CLDN7, CLEC3A, CLMN, CMC2, CMYA5, CNOT11, CNOT4, COA3, COG7, COL9A1, COMMD4, COPS2,
COPS3, COPS7A, COQ10A, COQ8A, COQ8B, CRISPLD2, CSAG1, CSN1S1, CTNNBL1, CTTN, CXCL16, CYB561, CYP2A6, CYP2C8, CYP2C9, CYP2U1, CYP4Z1, CYREN, CYTIP, DAZAP2, DBNL, DCT, DCTN5, DDX19B, DEAF1,
DEPTOR, DFFA, DIPK2B, DIXDC1, DLC1, DOC2A, DOK7, DONSON, DSEL, DUSP5, DYSF, E2F8, EDARADD, EEPD1, EIF4E2, ENTREP1, EPN1, ERCC6, ERGIC3, ESCO1, ESF1, ESR1, ESR2, ESRP1, EXOC2,
EXOC7, EXOSC2, FABP3, FABP7, FASTKD1, FBH1, FBXW2, FGB, FGFR2, FGFR4, FGGY, FN3KRP, FOXA1, FOXR2, FUT7, FXYD3, GAL3ST4, GALNT6, GGA2, GGT6, GHDC, GLRX2, GNAI2, GOLGA7, GPR157,
GRPR, GSDMD, GSDME, GSTK1, HCFC1, HCFC1R1, HDAC2, HHEX, HM13, HMGA1, HMMR, HPN, HPX, HSPA9, IFT22, IL22RA2, ITIH5, ITPRID2, JARID2, KANK3, KCNJ11, KCTD17, KIAA1217, KIF15, KLC3,
KMT5B, KRT16, KRT19, KRTAP11-1, LAMA5, LAMP1, LDAF1, LGR6, LIMS2, LIN7A, LLGL1, LMCD1, LRRC26, LRRIQ1, LSM14A, LTF, LY6E, MAGED2, MAGI3, MARVELD3, MAX, MCL1, MEOX1, MFGE8, MIMS2,
MLPH, MLST8, MMP19, MPP7, MRPL17, MRPL20, MRPL41, MTA1, MTA2, MTFMT, MTPAP, MUC15, MUCL1, MYO18A, NADSYN1, NAGPA, NAT10, NBPF1, NBPF15, NCAPD2, NEK2, NEK4, NEU3, NEU4, NOD1,
NOD2, NOP16, NPHP3, NR1H2, NR2F2, NRIP1, NRP1, NRP2, NUDT1, NUTF2, OASL, OAZ3, ORAI1, OSGIN1, OVOL2, PARM1, PARP10, PARP9, PARVA, PCBP2, PDLIM7, PDZRN4, PES1, PFDN6, PGAP1,
PGAP2, PGLYRP2, PHB1, PIGM, PIK3C2B, PIK3C2G, PIK3IP1, PLAGL1, PLD3, PLEKHA8, PLPP6, PODNL1, POLL, POP5, PPP1R14C, PREX2, PRKAA1, PRKD2, PRL, PRPF31, PRRC2C, PSME4, PTGES, PTP4A2, PTPN6,
PTPRR, PTPRU, PUS1, QARS1, QRSL1, RAB27A, RAB34, RAB4B, RABEP2, RABEPK, RABGAP1, RBCK1, RBM22, RBMX, RCAN1, RCC1, RDH5, RIOX1, RNF128, RNF135, RNF20, RNF40, ROPN1B, RPL15, RPL30,
RPL7, RPP14, RPS19BP1, RPUSD4, RUVBL2, S100A2, S1PR5, SCD, SCGB2A2, SCPEP1, SDC1, SDHC, SDR42E1, SEC62, SEPHS1, SEPTIN1, SERINC2, SERPINB5, SFXN1, SGK3, SGO1, SHC1, SHMT1, SIGMAR1, SIK3,
SLAMF8, SLC16A11, SLC24A5, SLC25A4, SLC35C1, SLC35E2B, SLC44A4, SLC52A3, SLC61A1, SLC6A14, SLCO1B1, SMC5, SMPD4, SNAI1, SNTB2, SNX29, SORT1, SPATC1L, SPDEF, SPHK1, SPIN2B, SPTSSB, SREK1, SRP68, ST6GALNAC2,
STAP2, SUCLG2, SUCO, SUN1, SVEP1, SYTL2, TBC1D10A, TBC1D16, TBC1D17, TBX6, TCTN1, TDO2, TFAP2C, THSD4, TIGD5, TIMM8B, TLE1, TMEM116, TMEM198, TMEM256, TMEM51, TMTC1, TPD52L2, TPRG1, TRADD,
TRIM16, TSPAN17, TTC39A, TTF2, TUBB6, TUBD1, TUBG2, TXNRD1, UBE2Z, UBOX5, UBR4, UBTD2, UCK1, UGT2B15, USP51, UXT, VTN, WDR1, WDR59, WNT3A, WNT4, WNT7A, WNT7B, XYLB, ZBTB45,
ZC3HC1, ZCCHC7, ZDHHC12, ZFYVE1, ZNF146, ZNF394, ZNF467, ZNF485, ZNF574, ZNF668, ZNF696, ZNHIT3, ZNHIT6, ZSCAN32

Set: BREAST
